Organism: Homo sapiens
Source: Gene Ontology annotations
Aspect: biological process
Evidence codes: IBA biological aspect of ancestor; IDA direct assay

Genes annotated directly (3):
- LIG1 (DNA ligase 1): involved in, IBA
- LIG3 (DNA ligase 3): involved in, IBA
- POLA1 (DNA polymerase alpha 1, catalytic subunit): involved in, IDA PMID:2175912; IDA PMID:7910375; IBA

Further genes annotated to more specific terms (1):
- DNA2 (DNA replication helicase/nuclease 2)

GO term: lagging strand elongation
The process in which an existing DNA strand is extended in a net 3' to 5' direction by activities including the addition of nucleotides to the 3' end of the strand, complementary to an existing template, as part of DNA replication. Lagging strand DNA elongation proceeds by discontinuous synthesis of short stretches of DNA, known as Okazaki fragments, from RNA primers; these fragments are then joined by DNA ligase. Although each segment of nascent DNA is synthesized in the 5' to 3' direction, the overall direction of lagging strand synthesis is 3' to 5', mirroring the progress of the replication fork.
Identifier: GO:0006273
Parent terms: is a DNA strand elongation involved in DNA replication
Child terms with annotated genes: DNA replication, Okazaki fragment processing (2)
